SNB75
Homo sapiens, Harmonizome dataset BioGPS Cell Line Gene Expression Profiles

Human glioblastoma cell line. (BRENDA Tissue and Enzyme Source Ontology, BTO_0004222)

Set type: cell line
Association: gene-cell line associations by differential expression of gene across cell lines
Measurement: gene expression by microarray

High expression (616):
MOG, WNT5B, COL1A2, IL17B, SRPX2, ZER1, LBP, TBC1D8B, ANGPT1, COL8A2, COL5A1, ENPP1, CNN1, PRELP, COL8A1, ACAN, COL3A1, NXPH3, VSTM4, MEGF9, HIVEP2, ECM2, ENG, CCL8, CPM,
MPZ, GJC2, BGN, COL14A1, ADAMTS2, KCNK2, CADM3, NPR3, HIP1, TAGLN, SUSD6, LPP, RECK, BMP1, LAMB2, POFUT2, RCAN1, P3H1, COL6A1, LOX, TLN1, H6PD, P4HA1, SEC23A, LRP1,
TTC3, PLPPR2, TBC1D13, C1GALT1C1, SPOCK1, TMEM47, PPIC, PGM3, ITGA5, TCEA2, THBS1, CALD1, PLOD1, DIXDC1, PFKL, CA9, ZHX3, MYBPC3, CLCA2, SULF1, PPFIA4, ALPL, CRYBB2, CSF1, KRT16,
EDIL3, PCSK2, A2M, OLFML2B, ACTG2, DOP1B, VGLL3, CPNE6, THBS3, CH25H, NLGN4X, ZNF510, DNAJB5, SPEG, NELL1, PRUNE2, GAS1, BABAM2, FKBP10, GDF5, PRR16, COL6A2, KDELR2, CDH11, ALDH1B1,
NREP, SMARCA2, RNASE4, LUM, SEPTIN8, OR51E2, MAGED1, DIPK1A, SLC4A7, ELL2, COL1A1, NT5DC2, APP, PAM, GOLGA2, OR1F1, C1R, ENPP2, NMRK1, RHOA, VKORC1, YIPF2, SLC5A3, PDZRN3, STK17A,
AK1, P2RY6, AFF4, IL5, NKX2-2, CHST1, CCL2, DACT1, PKD1L1-AS1, EMX2, SLC16A2, CHRDL1, TGFBR1, PTGFR, LAMA4, PPP1R12B, PDCD1LG2, DLX5, PLSCR4, NID2, PLXNA3, LARGE1, ADAMTS5, KRT14, PRSS53,
PDGFRB, SLC22A17, KCNE4, APOBEC3F, CHI3L1, KCNB1, GPC4, ADAM12, SLC66A1, CGREF1, THY1, IGFBP5, GPR68, EFEMP1, MUC5B, IL1R1, SCN5A, TSPAN9, MMP14, MAGEH1, EHD2, GNA12, TMED9, SH3GLB1, ADRA2A,
ACTA2, MOSPD2, CUL4B, VCAN, ABL1, ASPN, LMO4, ATP8B2, FLOT1, B4GALT7, DCAF10, BICD2, KCTD9, LAMC1, SYNC, MGAT1, RPS6KA2, PMP22, FBN1, SLC2A10, LGMN, NID1, ARF4, HIF1A, RRAGA,
SLC6A6, CRYAB, EMC1, TBC1D9B, CHPF, DDR2, CYTH3, ABHD4, BNC2, EDN1, TP53I11, WDR4, C1S, AOAH, SCRG1, CCN4, THBS4, TLR5, NFIX, FGF1, CLDN9, NFASC, TGFB3, CADM4, AGFG2,
COL11A1, KCNJ15, HSPB7, CTNNA2, SLC2A5, RCN3, SIGLEC7, BACE1, SH3BGRL, DOCK1, MAP4, FLNA, PDPN, FHL1, LMCD1, ATP6AP2, HSPG2, RGR, NRN1, PJA2, SYNDIG1, SEMA3F, CALU, KDELR3, LRP12,
CNTFR, MYH9, QKI, POGLUT2, SNTB2, KIAA0319L, TTLL5, SUN2, PCDH1, ARHGEF6, CLIC4, TRAPPC10, RABGAP1, ACTN1, GAS6, HEBP2, SLC16A8, PRDX4, ARHGEF9, SOS2, BCKDHB, PLOD2, OSTF1, FERMT2, PLPP1,
FTO, ENO1, SEC13, MAN1B1, ERCC2, MACIR, PLXND1, CHN1, ADARB1, FGFR2, PDLIM7, CBR3, ZNF385D, CREB3L1, CIAO3, STON1, GCNT1, PAX6, SEPTIN4, HSPB3, PCDHGC3, PSG2, EFHD1, KRT17, ITGA10,
SFRP4, ZNF221, PCDHGA3, ITGAX, RBMS3, CPQ, GAS7, SOD2, FLRT2, ITGB1, VEGFA, CDON, FGF12, ADAMTS7, BNIP3L, DNAJB4, KLF12, DAP, GPATCH2L, PPP6C, BCL2L2, SIPA1L1, FAM114A1, LOXL1, FKBP9,
TCF15, C1orf21, ITPR2, ASAP3, EPAS1, RPGRIP1L, NRXN2, STARD13, POTEKP, SERPINH1, NACC2, ZMYM3, AKR1B1, SLC35E1, EPHB4, SEC24A, ARMCX2, CAPZB, KLF9, RHOC, LOXL2, PELI2, FKBP14, BACE2, HABP2,
BICD1, PDE4DIP, MPDZ, DENND2A, PLXNB3, LMAN1, INE1, MRC2, P4HA2, HTRA1, CDR2, USP25, SZT2, ZNF358, PI15, PDK3, KLK10, GBP2, PDE1C, SCG5, TTLL7, ADGRA2, ZNF423, ULBP2, EN1,
FAM107A, SAA3P, FZD1, LIMS2, VLDLR, RABAC1, BCL3, UTRN, CHPF2, TNS1, GREM2, ZBTB20, STK38L, AOPEP, HEG1, COL7A1, PEA15, SIDT2, CLN5, ARHGEF10, WWC2, TAB2, UGGT2, YJU2B, RC3H2,
DSTN, PRAF2, GBP1, ARL4D, DOK1, PAX9, TNC, ARFGAP3, GNA11, PTTG1IP, APOA4, MAGED2, VAMP3, CSNK1G3, PDGFB, PGM1, TMEM121, NUCB1, KCTD20, HDLBP, VCAM1, TNFRSF11B, SEC24D, KCTD12, LRRC15,
RBP4, PALMD, CEMIP, CYP26B1, PKNOX2, BAALC, ITGA7, PSG5, ST3GAL1, GSTA1, BCAM, C1QL1, BEX1, CTIF, RUSC2, TMF1, DIP2C, PMP2, ACOT8, MYLK, ATP6V1A, PICALM, TUBB7P, RAD23B, PTPN12,
AVEN, MYL6, POSTN, BACH1, CBR1, PDLIM5, NPR2, AMPD2, COL5A2, RGS3, LMF1, HRH1, PTGDS, PPP2R5B, ATG2B, CDC50A, LSP1, UGT8, TRAPPC3, AK4, RRBP1, CPE, VPS26C, PTPRE, DENND2B,
LRIG1, NCF4, ARID5B, GAPVD1, CXCR3, PRKACA, TPM4, BCL6, GPR107, DAD1, TMEM45A, PPP2CB, GYS1, IL13RA2, RNF216, SLC35D1, GRIK2, GOLGA5, ACTB, SHOX2, HIVEP1, LRRC17, TESK1, AK5, ARHGAP6,
IL11, CRYM, STXBP6, AOX1, HEPH, AMPH, FABP7, CHI3L2, MDFI, IGFBP3, ECE1, ZNF175, MYL9, SIK2, PER3, P3H2, BBOF1, IPO13, MBNL2, GLT8D1, TLN2, MFGE8, TUT7, TBX10, ARSJ,
PEX6, POU2F2, SORBS1, LDHA, TM9SF1, ANAPC13, KANK2, PNPLA6, RARB, NKX3-1, NGB, RAB14, CACNA2D3, BCAP29, C1RL, LAMP1, OXSR1, ACTC1, F3, SEC31A, AHDC1, GLS, LRRFIP2, C1QTNF1, CRAT,
ATP10D, ANXA6, MAPKAPK2, DNASE1L2, PDCL, TPM1, PKD1, CCN2, DPYD, FKTN, TMEM230, SMPD1, MORC3, RUSF1, FOXN3, ZBTB7B, SALL1, ROPN1B, FHIP2B, DAAM2, ZNF264, GBE1, SLC1A3, DYSF, KDELR1,
PRKD1, HDAC11, ATG5, SLC25A40, EXT2, LMBRD1, DSE, TGFBI, MACF1, ZNF23, TM9SF4, VASP, PCDHB13, COL4A1, VDR, PDE5A, RNF146, PALLD, BPNT2, GPC1, MMP2, GFPT2, RAB23, FEZ1, CRYGD,
STX12, RCN1, SLC16A7, ADAM28, HLA-DOA, OBSL1, LEPROT, HSPA13, LDB2, CNN3, RAPGEF1, LMF2, ABCA2, EPB41L2, ANO10, ST6GALNAC4

Low expression (897):
ODC1, LARP4, HIF1AN, SLC25A12, ATP5MC3, MRPS31, POLR1D, HSPE1, MAPKAPK5, WDR43, GAR1, PRR13, CIAO1, RNFT1, LRBA, ANAPC10, RPS27A, HMCES, TTC31, RRN3P1, BCS1L, DAP3, TCTN2, SMARCC2, NUFIP1,
USP3, KHK, APOC1, MAPKAPK5-AS1, CCDC51, LOC100506469, SUCLA2, NDUFC1, OSGIN2, TFAM, RRP12, PSMA4, MEFV, TXNL4B, EIF2B1, RNMT, RAE1, SPRING1, AFG2B, NIF3L1, C1QBP, NELFA, PHB1, HIBCH, VPS33B,
MERTK, PTCD3, NDUFA10, GAK, NGRN, GDF11, NUDT15, TPRKB, COA7, COIL, RPP30, HPS1, DIABLO, CYP1A2, NOC4L, TSFM, ANAPC1, SNAPC5, NOL11, MRPL35, ALG5, NVL, FTSJ3, WDR73, FBXL14,
HSPD1, LOC100129361, RNF167, MRPS30, CYTH1, SLC25A15, NAA16, EIPR1, MTIF2, ZC3H15, NIPA2, SART3, ACVR2B, MRPL58, BRAP, KLHL26, MRPL46, MYG1, EXOSC8, KLHL23, H3-3B, KLHDC4, RPL4, DYRK4, UTP18,
TTC27, PMAIP1, DHX8, HSPA9, ORC4, TRIT1, CLPX, ISCU, GPN3, RMND5A, SLC67A2, GPALPP1, SNRPD1, ABHD11, OLA1, A1CF, GHITM, ANKRD40, MAIP1, FNBP4, NUP88, SIRT7, LRPPRC, AP1AR, GIN1,
GLRX3, KRR1, MED28, TRIM13, TNFSF18, COMMD4, ERCC3, HPS6, MRPL49, RAN, ATP5MJ, LANCL2, EML2, DENND1C, MRPS35, IMP3, ZNF142, GPS1, GEMIN6, NDUFAB1, RPS7, TRA2B, PGS1, PTPN3, RXYLT1,
ZNF3, MED7, RPLP1, H2AC17, IMMT, TMEM184C, NIP7, STX18, PFAS, IMP4, E2F6, TIMCC, NOP14, NDUFS3, CES2, EMG1, DARS2, SSB, SNRPF, ZSCAN16, BRMS1, TMEM11, COX6A1, IFIT5, AGR2,
NEUROD2, RCAN3, ABCB1, ZNF267, COX7A2L, COX5A, MED4, TRIM21, NAT10, GLOD4, ACP1, ARMH3, LSM6, RNF19B, PRPSAP2, NDUFV2, POLR2D, SLC22A5, BAG1, ST3GAL5, NOP16, RPS3, SMCP, MAP2K5, PSMD4,
VPS50, TIMM8A, ZNF195, PRMT3, ZNF835, HGH1, EBNA1BP2, VWA8, TFCP2, AAGAB, SHTN1, MRPL15, LAP3, AKAP8, RPL23A, DPP3, ZNF16, TACO1, PROSER1, RB1, AAMP, BPTF, DLEU1, DDX51, RPL23AP32,
SPATA20, ARL5A, POP5, CNOT6, KAT2A, NOP2, BRIX1, DDX28, GPN1, ADSL, PSMD9, SNF8, CCT2, UTP3, BYSL, IDH3A, POLB, RAB35, PSMA1, LIPT1, C6, DENR, DZANK1, IFIT2, SLC35B1,
PNO1, DNAJC9, ENOSF1, C12orf43, TRIAP1, CYBC1, FASTKD1, SKIC8, PTRH2, MTX2, CUBN, TWNK, NAP1L4, DCTPP1, ODR4, NACA, RPUSD2, GSTM1, SLC11A2, OXLD1, CEP76, GOT1, COX15, RMND5B, RETSAT,
PFDN2, TMEM126B, DNMT3A, POLR2B, REL, GTF3C2, HMGA1, MRPS11, ATP5F1B, RPL13P5, TMEM94, CD33, CCR4, CYB5R1, PPM1B, HADHA, CLUH, ZNF384, ZBTB3, GUF1, AAK1, JPT1, ITGAM, SHLD2, PENK,
CDC123, POLG2, GPR39, SAP30BP, HAUS3, PSME4, UNC45A, GATC, HIC2, CATSPERG, FBXW4, ARFGAP2, BRD8, LHX6, DDB2, THOC5, NETO2, TSN, COX5B, LOC81691, MED24, TAF6L, GATB, TDRKH, FAM193A,
WDR19, NPM3, IDH3B, WDR12, RNASEH2B, MTRF1, PARG, MRPS7, CTSS, PAIP1, CEP152, GRSF1, IL1B, CSTF3, CCDC59, GOT2, ZNF75D, PSMB6, NCLN, TYW1, SEPHS2, HEXIM1, TMEM209, RCBTB1, PTTG3P,
FARP2, ATP5ME, LYSET, PWP1, ACD, DDX11, P2RX5, AARSD1, VSIG10, GTPBP4, XK, GIT2, YEATS4, PRKAB1, DCAF16, SEH1L, TMEM223, SCGB2A2, FANCL, TSR1, USP36, TFF2, TLK2, DAGLA, UBA5,
GCNT2, SMC6, PTCD1, SDAD1, MMS19, UQCRB, DDX21, SRBD1, MTERF1, PAN2, SNRPC, TEAD4, ZBTB14, DMAC2, DDX47, HNRNPA1, TOM1L1, FXN, SLC68A1, FEV, BBS4, RPL9, ASTN2, C11ORF48, PA2G4,
CNNM3, SPTLC2, CENPN, NAA38, TOR3A, AMBRA1, CBR4, ACOX1, MAP2K6, PTMA, RPL19, ABCD4, SLC6A15, NHP2, PTGES3, USP15, TRA2A, ZNF668, SLC66A3, SRSF10, CA5B, ZNF124, PITPNA, ENOPH1, TIMM10B,
TEX28, SLC5A6, C3orf18, H2AZ1, GTPBP8, BAIAP2, ICAM2, RPP40, ESD, TBC1D12, PPAT, OARD1, NOC3L, SLC25A3, RBFA, TGS1, TTC1, ORC5, VRK2, TUBD1, CNDP2, EIF3M, PNP, NDUFB3, KANSL2,
NOL7, GUCY1B2, ATP5MC2, SNRPG, PSMD14, BLM, KBTBD11, PAK1, ZC3H13, PYHIN1, DDX1, NUP98, BBS7, MRPL24, ORC6, MRPL19, HARS2, PSMC5, RPL6, LEMD3, COQ7, PDSS1, EBAG9, PMS2P2, SYNGR3,
GCA, ATP5MG, TSHB, CES3, IKZF1, ABHD18, NRGN, GCNT3, PASK, AUP1, HSPA8, POLR3B, NAP1L1, GABPB1, DPF2, WDR3, POLR2G, POLR1C, MRPS16, TMEM33, ELF1, HECTD4, QSER1, TGFBR3, MRPS10,
RIOX1, NACA4P, MRPL12, ELOVL6, SPAST, MAP2K7, PPP1CC, IL17RA, STAU2, NAA15, CCDC86, MCRS1, DSG2, CTR9, VPS53, RPP38, GK2, IL33R, PEX1, CEBPZ, TLR3, GAPDHS, ETNK1, FRMD1, POLR3E,
AATF, RNPEPL1, RBM12, AGBL5, FASTKD2, LPAR6, EP300, CHKA, METAP1, ATP5F1A, HMG20A, POLR1B, STRN, FDX1, CPSF4, TMX2, XRCC4, MPHOSPH9, SLC4A1AP, PIGV, GCLC, HBB, H2AC8, RPIA, AP1G1,
EGF, ATP13A1, AFTPH, SDF2, SSUH2, CLP1, ATP5F1C, AP1M2, MIEF1, TIGAR, GTF3C3, TEFM, PKMYT1, ICE2, INO80D, TRIB3, TIMELESS, INTS14, THAP4, NIT1, TPD52, SLC25A16, PPIH, WDR18, ZDHHC3,
PBLD, SRSF2, CUL3, CSNK2A2, TMEM177, ATPAF2, IL16, TCTN3, NGDN, PRF1, MYO1B, EEF1E1, PRDM4, TLX2, RUVBL1, ZNF223, CDK12, OR2F1, POLR3G, PAM16, CCT7, ZFAND1, ACTR6, ADRM1, C1D,
CENPU, MDH1, PPFIBP2, JMJD1C, CARD8, SCN2A, MSH2, MTTP, GABRA4, LSG1, MREG, RLN2, GLRX2, PCLO, KCNJ8, HOXB9, MRPL40, TSEN2, THG1L, BTF3, FN3KRP, TBCD, INPP5A, POLR3K, CRCP,
SIX2, FAM174C, SMG8, TMBIM4, METTL16, ZNF200, EAF2, CNOT2, CD48, MED31, CENPC, CATSPERZ, LDHB, ACACB, IL17RB, RSL24D1, SNX10, PAX4, PRPSAP1, METTL8, SCN2B, TARS2, XPO1, DPH5, NOLC1,
RPS21, APOH, PGGT1B, FABP5, ZG16, CDK5RAP1, FAM50B, UBE3A, KIF1B, RPS13, NEMP1, IFT70A, AXIN1, TMEM14B, HTR1D, B9D1, NHEJ1, ANP32A, ZBTB33, SETMAR, ZCCHC8, UQCRH, TIMM10, PSMD1, WBP11,
PPIP5K1, SNU13, NFRKB, UBXN8, TRAF6, RMC1, SNORA21, PPCS, UNC119B, CSAD, CS, IGF2BP3, METAP2, CTNS, ME1, RPL31, APOBEC3G, PRR14L, TAF4, USP14, TRMT112, CCT4, PAICS, NUP107, ACAD8,
EMC6, PDE4C, PYROXD1, EZH2, CELF1, ADGRA3, NME3, COX10, JADE1, LETM1, TCP10L3, RPS24, MRPS12, PDHX, ZIM2, UNG, DUSP12, PADI2, COX8A, NUBP1, METTL1, DNAJA3, ZNF557, SETD1B, THNSL1,
DYNC2LI1, MOB4, OAS2, RFXAP, AFG3L2, ITPA, UTP20, MAFG, CTRC, EIF5B, PSMD11, TSKU, MUTYH, RNF2, TMA7, COA3, TIPIN, ATIC, CASP8, HMBS, TERF1, HSD17B8, NET1, SLCO1B3, PPP4R3B,
MAEA, C11orf58, WDR74, SUMO1, TRMT61B, MRPS18B, RASA4, ARAP3, SNUPN, C22orf46P, RPLP2, MRPL11, OGFOD2, TFB2M, TRAP1, SKA1, TBC1D30, GSTM2, IL6R, C2orf68, MIA2, ARHGAP10, ADCK2, FRG1, ASNSD1,
HERC5, NCOR1, FASTKD5, ADIPOR2, PSEN2, RASSF8, SIGLEC15, UTP14A, PPID, PSMB4, LCMT2, SRSF1, COX6C, SMA4, EIF4E, ZNF7, PPAN, TTBK2, DDX42, LANCL1, TMEM62, ABRAXAS2, ESS2, CD248, PLAGL2,
CSTA, SECISBP2, TMA16, XRCC5, ALAS1, ADAM20, NDC1, APOBEC3A, TLK1, NAGPA, CDC42EP4, MRTO4, SOS1, OPLAH, DLAT, RALBP1, TARBP2, NEK3, SSRP1, C2CD5, EIF4A1, FLAD1, TYW2, NUP37, ZNF202,
PPIG, RPL41, PES1, FAN1, METTL13, SULT1A1, MRPS28, GRPEL1, RPAP3, IL12B, ZFP69B, ME2, TDG, HADHB, ATP9B, TRIM68, PISD, P2RX1, PSMD13, SMARCD1, MIOS, OR1A2, LOC440434, PRO2964, MANSC1,
RNF126, DUT, DDX52, SPAM1, ING3, TNIP2, RPS3A, HSPBAP1, FERMT1, CEP192, RRN3, PHB2, FEM1B, MED1, PARN, HARS1, CANT1, NCOA1, HACL2, DDX46, REV1, KAT5, PSMB2, ZNF180, NME1,
MAP2K4, FLJ42627, RAD51C, COQ3, MRPS18C, ZC3H4, DDX23, SRSF8, MFSD6, UMPS, PPP1CA, RPS26, KBTBD4, HOXB7, MRPL20, ZC3H3, HSPA4, AKAP1, ZNF816, PPM1G, PLEKHJ1, FAM169A
